Relations of Homo sapiens TMEM245 in curated interaction databases, through Pathway Commons

TMEM245 interacts with AVPR2 (BioGRID) [PMID 33961781]; BTN3A2 (IntAct/BioGRID) [PMID 28514442]; C3orf52 (BioGRID) [PMID 33961781]; C5AR1 (BioGRID) [PMID 33961781]; CMTM5 (BioGRID) [PMID 33961781]; EFNA4 (BioGRID) [PMID 33961781]; ESR2 (BioGRID) [PMID 29509190]; FAM234B (IntAct/BioGRID) [PMID 28514442]; FAM241A (BioGRID) [PMID 33961781]; FBXO6 (BioGRID) [PMID 22268729]; FLT1 (IntAct) [PMID 23063127]; FPR2 (IntAct/BioGRID) [PMID 28514442, 33961781]; GPC1 (IntAct/BioGRID) [PMID 28514442, 33961781]; HNF4A (BIND) [PMID 14988562]; IFITM1 (BioGRID) [PMID 33961781]; LMAN2L (IntAct/BioGRID) [PMID 28514442, 33961781]; LYPD3 (IntAct/BioGRID) [PMID 26186194, 28514442, 33961781]; LYPD6 (IntAct/BioGRID) [PMID 26186194, 28514442, 33961781]; MALL (BioGRID) [PMID 33961781]; NDFIP2 (BioGRID) [PMID 33961781]; NIPAL1 (BioGRID) [PMID 33961781]; NKX2-1 (IntAct) [PMID 23625920]; RPN1 (BioGRID) [PMID 34079125]; RTP4 (BioGRID) [PMID 33961781]; SEC61B (BioGRID) [PMID 34079125].
TMEM245 interacts with STUM (BioGRID) [PMID 33961781]; TCTN3 (IntAct/BioGRID) [PMID 26638075]; TGOLN2 (BioGRID) [PMID 35696571]; TMED10 (BioGRID) [PMID 33961781]; TNFRSF10C (BioGRID) [PMID 33961781]; TP53 (BioGRID) [PMID 32807901]; TRIM25 (BioGRID) [PMID 29117863]; TRIM67 (BioGRID) [PMID 36215168]; VIPR2 (IntAct/BioGRID) [PMID 28514442, 33961781]; VIRMA (BioGRID) [PMID 29507755]; YIPF3 (IntAct/BioGRID) [PMID 28514442, 33961781]; ZRANB1 (BioGRID) [PMID 35944360].